bone mineral density
Homo sapiens, Enrichr library OMIM Disease

Set type: genes associated with a disease
Resource: http://www.omim.org/downloads

Genes (12):
BMND10, BMND11, BMND13, BMND14, BMND2, BMND3, BMND4, BMND5, BMND6, BMND9, FBXO33, LRP5
